Gene list: PMC6189458 F2
Species: Homo sapiens
Database: Enrichr library PFOCR Pathways 2023
Study: PMC6189458
Set type: genes read from a pathway figure of a published paper
Resource: https://pfocr.wikipathways.org/

Genes (13):
ATG101, ATG13, ATG14, BECN1, CAMK1, CAMK4, MAPK1, MAPK14, MTOR, PIK3R4, RB1CC1, ULK1, ULK2
